Gene list: Primary somatosensory area, mouth, layer 4
Species: Mus musculus
Database: Enrichr library Allen Brain Atlas
Set type: genes expressed above or below the brain average in a brain structure
Resource: http://www.brain-map.org/

Up-regulated or higher (301):
Abl1, Acbd6, Aco1, Acvr1c, Adamts9, Adra1d, ADSS, Afap1l1, Aga, Ager, Agmat, Akirin1, Alg6, Alkbh8, Amd1, Ankrd26, Ap4s1, Arhgap32, Arl15, Arl5c, Ascc1, Atp1a1, B2m, Bag4, Baz2a,
Bcas2, Bloc1s1, Bmp1, Brd7, Brsk1, Bsnd, C10ORF62, C10ORF90, C11ORF57, C12ORF71, C17ORF49, C17ORF59, C17ORF96, C19ORF60, C5ORF52, Ca5a, Cables1, Calhm6, Cant1, Casp3, Casp7, Cav2, Cavin1, Ccdc117, Ccdc86,
Cchcr1, Ccl5, Ccng1, Ccnt1, Cd180, Cd300ld, Cd72, Cdh12, Cep55, Chrnd, Cibar1, Cirbp, Clec11a, Clps, Cntn3, Coch, Col19a1, Commd10, Commd4, Creb3l4, Cry2, Crybb1, Csf3r, Cux2, Cwc22,
Dact2, Disc1, Dlgap3, Dnajb8, Dnajc21, Dnase1l1, Dnase2b, Dolpp1, Dpp8, Drp2, Drc4, Dtwd1, Dut, Eed, Efhd2, Eloc, Emp2, Enpp2, Exoc8, Eya4, F11r, Fadd, Fam110d, Fancg, Fat1,
Fbf1, Fbxo46, Fgl1, Foxd2, Foxo3, G2e3, Gca, Gcc1, Gimap8, Gipc1, Gmip, Gmnn, Gng10, Gpr158, Grpr, Gsc2, Hao2, Hcrt, Hddc3, Helz, Hes5, Hipk3, Hoxa3, Hoxb2, Hoxc6,
Hs6st3, Hsd17b14, Ier5l, Igfbp7, Insig2, Iqcj, Irx6, Jdp2, Jsrp1, Katnal1, Kcnh5, Kctd11, KIAA0101, KIAA1715, Klk5, Krt77, Larp1, Lasp1, Leng9, Lgals4, LOC100129361, Lrrc57, Lrtm1, Lrwd1, Ly6e,
Lypd3, Macrod2, Map4k1, Mccc1, Meaf6, Med1, Med10, Mertk, Mettl3, Mindy1, Mip, Mmadhc, Mob1a, MORC2, Mras, Msh4, Mustn1, Mxd4, Mylk3, Myo10, Myo18a, Myo9b, Myof, Myrip, Naa16,
Naf1, Nanos2, Ndfip2, Nectin3, Nexn, Nfatc4, Nme3, Nos3, Nqo1, Or11h6, Otud6a, Pak5, Pakap, Paox, Pars2, Pcdhb4, Pcsk9, Pde6d, Pdgfa, Pigk, PIH1D3, Pik3r5, Pir, Pitx3, Pkdrej,
Pak1, Plaur, Plcxd2, Pold2, Polr2k, Polr3d, Polr3h, Ppm1k, Ppp1r3f, Prelid2, Prex1, Prokr1, Psen2, Psmc3, Ptn, Pudp, Rad18, Rars2, Rbks, Rest, Rnf146, Rnf214, Rnf38, Rom1, Rorb,
Rpp25, Rsph6a, Rtl1, Rufy4, Samd4b, Sars2, Sart3, Sdr42e1, Septin1, Sgsm3, Sh2d3c, Sinhcaf, Slamf6, Slc10a7, Slc25a10, Slc30a4, Slc4a11, Slpi, Soat2, Spaca4, Spag5, Spats2l, Specc1l, Sphk2, Ssr4,
Stub1, Sumo1, Synpo2l, Taf6, Tbcd, Tbrg1, Tent2, Thbs4, Timm8b, Tmem132d, Tmem14a, Tmem215, Tmem39b, Tmem86a, Tmpo, Tnfrsf11a, Tnnt3, Tnrc18, Trak2, Trmt61a, Trpm6, Tslp, Tspan17, Ttc7, Tut1,
Tyrobp, Ugt2a2, Usp10, Usp15, Usp49, Utp25, Vps72, Vps8, Wdr12, Wdr33, Wnt9a, Wwc2, Yipf6, Yju2, Ypel3, Yy1, Zbed3, Zbtb24, Zc3h14, Zc3h6, Zcchc3, Zfp296, Zfp697, Zfp830, Zmynd15,
ZNF777

Down-regulated or lower (300):
Mgmt, Fcgr2b, Il4, Kctd9, Arrdc1, Zfp90, Amacr, Samhd1, Suv39h2, Il17rc, Tmem176a, Thsd7b, Dgat1, Ufsp1, Padi2, Esr2, Abhd4, Tyr, Fpgs, Rftn1, Rps15a, Kcnh8, Ahcyl2, Nt5c3, Sntb1,
Lonp2, Serpinf1, Mmp15, Clrn3, Caprin2, Ung, Slc29a1, Neu4, Jarid2, Ldlr, Syt4, Mc3r, Dpysl3, Plod1, Th, Orc5, C10ORF76, Sema4d, Zfp423, Cd247, Spmap2l, Rgs3, C1ORF50, Rasgrp3, Parvg,
Wdr31, Boll, Shd, Adcyap1r1, Hspb8, Actr5, Cmtm8, Mogat2, Vav1, Grk2, Mob3b, Aicda, Jund, Mill2, Scand1, Slc5a3, Mrpl20, Fchsd2, Htr2c, Endod1, Junb, Tex11, Grb10, SERPINB1, Slc39a2,
Alppl2, Mep1b, Apeh, Ncam1, Chaf1a, Sparc, Hhat, Rwdd2a, Ccdc137, Odf2l, Exosc3, Rnf13, Eml6, Tbkbp1, Qdpr, Fam170b, Lrig1, Adgrv1, Rassf1, C12ORF29, Rcbtb2, Cdh24, Rgs16, Peli3, Rhof,
Col9a1, Sult2b1, Kcnd3, Rps24, Fank1, Dcn, Lhfpl3, Prrx2, Hydin, Fads1, Kif2c, Glra2, Kyat1, Iqcf5, Picalm, Mtrr, Clic6, Cyb561d2, Unc119, Cr2, Evi2a, Ccdc77, Hmga1, Elof1, Gltp,
Mki67, Nol7, Wbp4, Ube2v2, Slc18a1, Tppp3, Bcat1, Zcchc12, Efemp2, ZNF778, Get1, Aida, Slc6a19, Nfil3, Ndufaf1, Cgn, Wee2, Jup, Coq7, Fos, Nek5, Spata22, Tanc1, Fam184a, Ankmy2,
Tube1, Ppp2r2b, Glra3, Prr18, Nab2, Tmbim1, Chst2, Amigo2, Dlk1, Dnajc19, Tex101, Det1, Pofut2, Mkrn1, Mogat1, Polr2m, Tmub1, Rai14, Tspan2, Zbtb5, Rpain, Cnih3, Bcs1l, Fam76b, Pigt,
Pbx3, Dclre1b, Naa30, Adcy3, Ndrg1, Ints4, Gfra1, Acoxl, Il17rb, Dcaf10, Mag, Cdkn2c, Aldh1l1, Cdkn1a, Tektl1, Adam28, Nts, C20ORF141, Ca7, Klf2, Arf6, Gtpbp10, Pwwp3a, Ube3a, Gpt2,
G6pc1, Zic5, Mtm1, Gnai3, Higd1a, Cmtm5, Asb10, Fabp12, Galnt17, Slc39a12, Atic, Arhgap36, Slc7a5, Cd200r1, Rexo2, Slc34a1, Styxl2, Baiap3, Atpsckmt, Rnf170, Pdlim2, Or1m1, Cbx5, Ears2, Gemin4,
Prkn, Exoc3l, Ctps1, Tmem106c, Sec61g, Ccdc106, Ube2j1, Dbndd2, Tifa, Cda, St18, Kcne3, Crat, Mfsd6l, Sun3, Tulp4, Sc5d, Tdrd1, Ak8, Fhl1, Qki, Smoc1, Lif, CYP2C18, Gpx7,
Tmem163, Mfsd2a, Gstp1, C1ql2, Jun, Slc35b2, Or6s1, Fgfr1, Ssbp1, Slc13a3, Gramd1a, Mfng, Cldn12, Tas1r3, Zxdc, Tmprss6, LOC101929327, C2ORF61, Hopx, Slc36a4, Ms4a3, Nfu1, Fbxl4, Nbas, Plekha1,
Tmcc3, Tnfrsf14, Vwce, Tmem184b, Sema6d, S100a16, Trim56, Fzd8, Ptges3l, Tmem14c, Masp2, Hadh, Rarres2, Aarsd1, Lep, Bsg, Gzmk, Fibp, Wscd1, Il18rap, Tmem186, Ttk, Wnt2b, Ppp4c, Uso1
